diltiazem pharmacodynamics pathway
Homo sapiens, Rat Genome Database Pathway Ontology annotations

The pathway of diltiazem-target interaction and of the biochemical or physiological responses to drug. The drug is an L-type calcium channel blocker used in the treatment of hypertension and other cardiovascular conditions. Genetic variations can cause differences in the response of the organism to the drug.

Identifier: PW:0002078
Parent terms: is a diltiazem drug pathway
Evidence codes: EXP inferred from experiment

Genes annotated directly: EXP from SMPDB (60):
- ABCC8 (ATP binding cassette subfamily C member 8)
- ABCC9 (ATP binding cassette subfamily C member 9)
- ADRB1 (adrenoceptor beta 1)
- AGTR1 (angiotensin II receptor type 1)
- ALG10B (ALG10 alpha-1,2-glucosyltransferase B)
- ATP1A1 (ATPase Na+/K+ transporting subunit alpha 1)
- ATP1A2 (ATPase Na+/K+ transporting subunit alpha 2)
- ATP1A3 (ATPase Na+/K+ transporting subunit alpha 3)
- ATP1A4 (ATPase Na+/K+ transporting subunit alpha 4)
- ATP1B1 (ATPase Na+/K+ transporting subunit beta 1)
- ATP1B2 (ATPase Na+/K+ transporting subunit beta 2)
- ATP1B3 (ATPase Na+/K+ transporting subunit beta 3)
- ATP1B4 (ATPase Na+/K+ transporting family member beta 4)
- ATP2A2 (ATPase sarcoplasmic/endoplasmic reticulum Ca2+ transporting 2)
- CACNA1C (calcium voltage-gated channel subunit alpha1 C)
- CACNA1G (calcium voltage-gated channel subunit alpha1 G)
- CACNA1H (calcium voltage-gated channel subunit alpha1 H)
- CACNA2D2 (calcium voltage-gated channel auxiliary subunit alpha2delta 2)
- CACNB1 (calcium voltage-gated channel auxiliary subunit beta 1)
- CALM1 (calmodulin 1)
- CHRM2 (cholinergic receptor muscarinic 2)
- DLG1 (discs large MAGUK scaffold protein 1)
- FXYD2 (FXYD domain containing ion transport regulator 2)
- HCN4 (hyperpolarization activated cyclic nucleotide gated potassium channel 4)
- ITPR1 (inositol 1,4,5-trisphosphate receptor type 1)
- KCNA5 (potassium voltage-gated channel subfamily A member 5)
- KCND3 (potassium voltage-gated channel subfamily D member 3)
- KCNE1 (potassium voltage-gated channel subfamily E regulatory subunit 1)
- KCNE2 (potassium voltage-gated channel subfamily E regulatory subunit 2)
- KCNH2 (potassium voltage-gated channel subfamily H member 2)
- KCNIP2 (potassium voltage-gated channel interacting protein 2)
- KCNJ11 (potassium inwardly rectifying channel subfamily J member 11)
- KCNJ2 (potassium inwardly rectifying channel subfamily J member 2)
- KCNJ3 (potassium inwardly rectifying channel subfamily J member 3)
- KCNJ4 (potassium inwardly rectifying channel subfamily J member 4)
- KCNJ5 (potassium inwardly rectifying channel subfamily J member 5)
- KCNJ8 (potassium inwardly rectifying channel subfamily J member 8)
- KCNK1 (potassium two pore domain channel subfamily K member 1)
- KCNQ1 (potassium voltage-gated channel subfamily Q member 1)
- MYLK (myosin light chain kinase)
- PLCB1 (phospholipase C beta 1)
- PLN (phospholamban)
- PRKACA (protein kinase cAMP-activated catalytic subunit alpha)
- PRKAR1A (protein kinase cAMP-dependent type I regulatory subunit alpha)
- RYR2 (ryanodine receptor 2)
- SCN5A (sodium voltage-gated channel alpha subunit 5)
- SLC8A1 (solute carrier family 8 member A1)
- SNTA1 (syntrophin alpha 1)
- SNTB1 (syntrophin beta 1)
- SNTB2 (syntrophin beta 2)
- TNNC1 (troponin C1, slow skeletal and cardiac type)
- TNNC2 (troponin C2, fast skeletal type)
- TNNI1 (troponin I1, slow skeletal type)
- TNNI2 (troponin I2, fast skeletal type)
- TNNI3 (troponin I3, cardiac type)
- TNNT1 (troponin T1, slow skeletal type)
- TNNT2 (troponin T2, cardiac type)
- TNNT3 (troponin T3, fast skeletal type)
- TPM1 (tropomyosin 1)
- TPM2 (tropomyosin 2)
